Organism: Macaca mulatta
Source: Gene Ontology annotations
Aspect: biological process
Evidence codes: IEA electronic annotation

Genes annotated directly: involved in, IEA (9):
ABCA1, ABCC1, ABCC4, ABCC5, ABCG2, GJA1, SLC22A2, SLC27A1, SLC29A4

Further genes annotated to more specific terms (36):
- ATP12A (ATPase H+/K+ transporting non-gastric alpha2 subunit)
- ATP1A1 (ATPase Na+/K+ transporting subunit alpha 1)
- ATP1A3 (ATPase Na+/K+ transporting subunit alpha 3)
- ATP1A4 (ATPase Na+/K+ transporting subunit alpha 4)
- ATP1B1 (ATPase Na+/K+ transporting subunit beta 1)
- ATP1B2 (ATPase Na+/K+ transporting subunit beta 2)
- ATP1B3 (ATPase Na+/K+ transporting subunit beta 3)
- ATP2B1
- ATP2B3
- ATP4A (ATPase H+/K+ transporting subunit alpha)
- ATP4B (ATPase H+/K+ transporting subunit beta)
- KCNA5 (potassium voltage-gated channel subfamily A member 5)
- KCND3 (potassium voltage-gated channel subfamily D member 3)
- KCNE3 (potassium voltage-gated channel subfamily E regulatory subunit 3)
- KCNE4 (potassium voltage-gated channel subfamily E regulatory subunit 4)
- KCNE5 (potassium voltage-gated channel subfamily E regulatory subunit 5)
- KCNH2 (potassium voltage-gated channel subfamily H member 2)
- KCNK18 (potassium two pore domain channel subfamily K member 18)
- KCNQ1 (potassium voltage-gated channel subfamily Q member 1)
- KCNT2 (potassium sodium-activated channel subfamily T member 2)
- MRPS6 (mitochondrial ribosomal protein S6)
- OSCP1 (organic solute carrier partner 1)
- RALBP1 (ralA binding protein 1)
- SLC17A3 (solute carrier family 17 member 3)
- SLC24A4 (solute carrier family 24 member 4)
- SLC30A10 (solute carrier family 30 member 10)
- SLC35G1 (solute carrier family 35 member G1)
- SLC47A1 (solute carrier family 47 member 1)
- SLC47A2 (solute carrier family 47 member 2)
- SLC4A4 (solute carrier family 4 member 4)
- SLC67A1 (solute carrier family 67 member 1)
- SLC8A1 (solute carrier family 8 member A1)
- SLC8A2 (solute carrier family 8 member A2)
- SLC8A3 (solute carrier family 8 member A3)
- TMEM163 (transmembrane protein 163)
- XPR1 (xenotropic and polytropic retrovirus receptor 1)

GO term: export across plasma membrane
The directed movement of some substance from inside of a cell, across the plasma membrane and into the extracellular region.
Identifier: GO:0140115
Parent terms: is a transmembrane transport; is a export from cell
Child terms with annotated genes: sodium ion export across plasma membrane (10); potassium ion export across plasma membrane (10); manganese ion export across plasma membrane (1); zinc export across plasma membrane (1); sulfite export across plasma membrane (1); phosphate ion export across plasma membrane (1); calcium ion export across plasma membrane (7); xenobiotic detoxification by transmembrane export across the plasma membrane (6)
